Organism: Homo sapiens
Source: Enrichr library Rare Diseases GeneRIF ARCHS4 Predictions
Set type: genes associated with a disease
Resource: https://www.ncbi.nlm.nih.gov/gene/about-generif

Genes (200):
CHST6, C2orf92, WDR38, PKD1L2, DRC1, KCNRG, CFAP69, CFAP91, VWA3B, DRC8, DNAAF1, ZBBX, FAM221A, TMEM212, DNAH5, CFAP74, GTF2IRD2, IFT22, PRR29, CD164L2, HYDIN, C1orf87, PPIL6, CFAP157, DCDC2B,
DNAL1, TOGARAM2, CLXN, DNAH10, FAM228B, FOXJ1, FRMPD2, PLEKHS1, CCDC78, ZBTB8A, ROPN1L, ODF2L, LOC102723475, NWD1, DCDC1, FAM227A, CFAP206, EFHB, CCDC17, LRTOMT, NEK10, DTHD1, ODAD1, MS4A8, CDHR3,
SPATA18, RSPH4A, GOLGA2P5, SLC35E3, DNAH6, CCDC30, IFT172, DNAH7, LRRC10B, RABL2A, STOML3, TMEM190, CFAP263, IGHVII-30-43, DNAH9, SAXO2, SAG, RP11-307A17.2, ZBTB8B, DNAI2, DRC12, CYP4B1, TEKT4, AK7, CCDC33,
RP5-1000K24.2, FAM216B, RSPH10B2, CFAP57, DMAC2L, CAPSL, CFAP100, PLEKHG7, ZNF506, SPATA6L, ZNF26, CA5A, CFAP44, TIPE1, TPPP3, CR392000.1, EFCAB12, CAPS, DUOX1, CFAP70, C2orf81, DRC3, TTC21A, AGO3, CETN2,
CFAP221, CFAP52, MCF2L2, C15orf40, RPS6KA5, CIBAR2, CFAP46, C11orf97, FANK1, DNAJB13, TEKT1, WTIP, CIMIP1, ARMC3, RSPH10B, CYP2F1, BBOF1, CCDC122, SNTN, C11orf16, CCDC190, CROCC2, DNAH3, KIAA2012, HOATZ,
LRRC74B, RP11-467J12.4, DNAI1, CFAP65, PDE6A, AGBL2, HCAR1, DRC9, CLN5, TRIM73, TSPAN19, ALDH3B1, DRC7, FAM81B, DNALI1, RSPH1, MORN3, SPEF2, ZNF556, CCDC60, ZMYND10, CNGA4, TUBA4B, TCTN1, MYCBPAP,
SPAG6, METTL21A, WFDC6, LRRC71, DNAH2, ZNF793, TSLIG3C, MPV17L, LRRC43, WFDC2, LRRC46, TSPAN1, NEK5, EFHC1, CC2D2A, AP4S1, TCF23, ECT2L, FHAD1, GAS2L2, SEC14L3, SCGB1A1, CCDC40, UBXN10, ACOT11,
INTU, CFAP90, STMND1, SPEF1, TTLL9, XPNPEP3, TCTN2, ZNF891, APOBEC4, CEP126, LRRC23, LDLRAD1, CDHR4, CCDC146, STK33, KIF19, CFAP141, CFAP45, ADAMTSL3, CFAP43, SPAG17, DNAH12, SPATA17, CIMAP3, CFAP126

Gene list: Orofaciodigital syndrome 3
